Organism: Homo sapiens
Source: Gene Ontology annotations
Aspect: molecular function
Evidence codes: EXP inferred from experiment; IBA biological aspect of ancestor; IDA direct assay; IEA electronic annotation; TAS traceable author statement

Genes annotated directly (2):
- DCK: enables, EXP PMID:19159229; EXP PMID:1996353; IDA PMID:2539852; IDA PMID:34768989; 2 more
- DGUOK: enables, EXP PMID:11687801; EXP PMID:17073823; EXP PMID:23043144; TAS PMID:8692979; 3 more

GO term: deoxyguanosine kinase activity
Catalysis of the reaction: 2'-deoxyguanosine + ATP = ADP + dGMP + 2 H+.
Identifier: GO:0004138
Parent terms: is a deoxynucleoside kinase activity
